Inflammatory disorder
Homo sapiens, Enrichr library DisGeNET

Set type: genes associated with a disease
Resource: https://www.disgenet.org

Genes (190):
ABCD1, ABCD2, ACHE, ACKR4, ADRB2, AHSA1, AIMP2, AKT1, AP1S3, AQP4, ARHGEF28, ARHGEF7, ASCC1, ATF7IP, ATG16L1, ATN1, B2M, BACH2, BCL3, BFAR, BGN, BSG, BTNL2, C5AR2, CACUL1,
CASP1, CBLL2, CCL2, CCL20, CCL23, CCL27, CCR10, CD274, CD40, CD40LG, CD46, CD5L, CD69, CD86, CDK9, CFTR, CIITA, CLDN1, CLEC7A, COPD, CRK, CRP, CSF1, CSF1R, CSF2,
CTLA4, CTTN, CXCL10, CXCL8, CXCL9, CXCR4, DNMT1, ELANE, ERAP1, ESR1, FNBP1, FOXP3, GATA3, GBA1, GEM, GRAP2, GTS, HAMP, HDAC7, HGF, HIF1A, HLA-A, HLA-B, HLA-C, HLA-DRB1,
HLA-DRB5, HMGB1, HP, HPSE, ICAM1, IFNB1, IGF1, IGHE, IL10, IL13, IL17A, IL17D, IL1A, IL1B, IL1RN, IL2, IL21, IL22, IL23A, IL23R, IL27, IL33, IL36RN, IL37, IL4,
IL5, IL6, IL9, IRGM, ITCH, KIR3DL1, LPIN2, MANF, MAP3K8, MAPK1, MAPK14, MAPKAPK2, MBL2, MBP, MCL1, MEFV, MIR132, MIR21, MPO, MT-CO2, MTR, MUC1, MUC13, MUL1, MYD88,
MYDGF, MYLK, NAIP, NFE2L2, NFKB1, NLRP3, NOD2, NOS3, NR0B2, NR1H4, NR3C1, OPRL1, PDZD2, PIK3R5, PLA2G7, POLDIP2, POP1, PPIA, PRELP, PRKN, PRTN3, PSTPIP2, PTGS2, PTK2B, PTPN6,
RAB11A, RAB11FIP2, RIPK2, RIPK3, RNF19A, S100A12, SAA1, SAMHD1, SELE, SELP, SEMA7A, SGK1, SLC22A4, SLC2A1, SPP1, SYK, TACR2, TGFB1, THBS1, TLR2, TLR4, TMPRSS11D, TNF, TNFRSF11A, TNFRSF18,
TNFRSF1A, TNFSF10, TP53, TREM1, TREX1, TSLP, TSPO, VCAM1, VEGFA, WG, XBP1, XDH, XIAP, XPC, ZC3H12A
